posteromedial visual area
Mus musculus (genes given as human orthologs), Harmonizome dataset Allen Brain Atlas Adult Mouse Brain Tissue Gene Expression Profiles

Set type: tissue
Association: gene-tissue associations by differential expression of gene across tissues
Measurement: gene expression by in situ hybridization

High expression (668):
FGF5 TAB3 TMEM217 PRR16 KCNMB3 CABCOCO1 HAUS7 PIM3 MYBL1 GLP2R CCDC182 TOGARAM1 PPP1R12A GALE TANC2 PAMR1 CAMK2A CENPB USP43 NOP53 PROCR SUMO2 NLRP2 VPS13A ZDHHC16
SERINC1 OSER1 TRRAP C3AR1 R3HDM2 MADD TRAPPC12 ATP1B1 IRS2 DMRT2 CAMP CCN1 SF3B1 UBTD2 CDH12 UNC13A NHERF4 MSRB3 ZNF569 UBE2I H2BC18 BRINP3 EGR2 PSMC3IP CA5B
PDE3B FAM228A FRMD6 BRINP1 PHF21B ATP12A LRG1 NUP160 TG BHLHE40 OTUD6B HSF1 GALNT7 SOX18 SCEL DENND5B LRP1 FXYD4 TRIM54 OSBPL10 PCMTD2 DNM1L HES5 ATP2B1 PFKM
SYN1 LRRC19 ABRAXAS1 PPAT EDN2 DUSP6 DHH HMGCR CERCAM ENAM DMTN SMIM24 NMD3 FMR1 TMEM82 OR1B1 SMPDL3B SACK1F SOX17 KLF15 ZNF627 RDM1 STEEP1 RTBDN CUX2
UPK2 EGR1 KIF2C AOAH ZNF22 SLITRK1 MTO1 TRIB1 ADNP PSD3 ARHGAP32 ARL13B GADD45B RGMB PER1 ARC TCAF1 DCLK1 ZRANB3 ARHGAP1 SLC10A1 HACD2 SLC39A8 DTD2 MTPN
PPFIBP2 KLF9 ASAP1 BCLAF1 PQBP1 ARPC5L SPPL3 SATB2 EIF3C TRIM47 AK1 PKNOX2 TRA2A ADRB1 CCDC159 TNFRSF13C PIGH SRP68 ARFGEF3 PPP1R14D ST3GAL5 NOB1 NR4A1 PRSS38 ELP6
RHBDL2 JPT2 CCDC90B RPP25 PTPN20 MITD1 MAFF PPME1 DNAJC28 TRAPPC6A PCDHA12 SIX6 CELA2A PIK3R1 SCN1B GPR15 BTBD8 TMEM81 RBM48 NFIX TRIM32 NGRN EID1 DEPDC1 TMEM45B
DCTN6 CSTA LGALS4 TGM4 FPR2 ARFIP2 DSG1 SMYD5 NSMCE2 NR1I2 LITAF GPR34 LOC102723903 ZC3H18 DIO2 SEH1L PLCL2 STON2 SCHIP1 PIK3R6 RXRG POLR3G PBK NUDT5 RALY
ZBTB16 SPATA2 GATAD2A LAMC2 ARFIP1 MERTK GLT8D2 STK25 TCAP HERC4 SH3BP5L ZNF606 ETV2 MTERF2 CPLX3 CCK KPNA6 KRT6B ADGRL1 WDR82 SMARCE1 CTDSPL2 MATR3 CNPPD1 CYP2C18
CNOT3 KCNN4 TTYH1 APBA2 METTL25B DCLRE1A VGLL4 MLIP TTBK1 IL38 POFUT3 KLHDC3 HYKK PDZRN3 C14orf93 PIP4K2C NEIL3 PDLIM1 EXD2 NPTX2 HKDC1 POLR2E KRT79 FADD ADPGK
KCNH3 LIPG ARPP21 CCDC12 POLR2C EIF1AD AK2 TRIM38 COQ10B SLAMF6 FOSB FPGT BCL7A KIFBP ZNF281 KCNE3 SPECC1L ARHGAP17 MYOCD TRMT44 TNRC18 CYFIP2 DYNC2I1 GSC2 TBC1D30
SLC26A9 BAZ1A OAF SART1 RANBP9 TNKS2 LRIG3 SFXN3 PACSIN1 NCOA5 PIK3R5 MAPK4 ANKRD12 AGXT ATP5F1D SORT1 JCAD IRAK1BP1 TAF2 ICAM2 EGR3 DUSP14 FHIP1A MED14 CDIPT
YBX3 BAK1 STK40 CORO1A OR6F1 RAC2 ACOT9 IL10RB GPAM CDH19 CHMP7 ZNF426 RTF1 CCDC80 ZKSCAN3 CCNT1 SAFB2 C6orf120 AMOTL2 HMGCL SLC27A5 PRR3 C3orf70 IL18R1 WDR83
PAK6 ZBTB45 ZNF471 HPCA MED22 MNT ZNF322 VGF NR4A3 PLP2 GRIN2B UPB1 KRTAP15-1 NET1 COPG1 HAUS3 GBP4 MEI4 NOC4L HEATR5A CASP8 ZFAND4 PAK5 TMEM119 TUFT1
IL17D CMIP LAS1L PPP2CB NRN1 RP9 RPE65 PTGS2 THAP7 PSMB8 ACSS1 STRN4 TUSC1 GRINA CLEC18B BHLHE23 SMTNL1 MAP9 IL4R SGSM1 UBE2W GALR3 HP1BP3 FGA OSBPL3
TRAM1L1 DCTN5 CARD11 WNK4 TRIM63 IL23A HCFC2 HIGD2A SH2B2 NCKAP1L PRAG1 DACT2 AP4S1 PPIL4 CXADR TBR1 ZFAND3 PNMT GATD1 ZC3HAV1 SYPL2 LRRC4C MYO6 LPAR5 RNF20
HOXC10 LPCAT4 CEP128 FOS SLC39A10 RHOBTB1 SLC4A10 MYNN PAPOLG SERTAD1 SLC60A1 MRGPRX1 UPK3B PPP3R1 SULT2B1 ARNT2 FMN2 LTK STARD8 SACK1A CBX1 FMO2 TRAPPC3 PLD3 DNAI2
EID2 DLG4 UNC50 SPATS2L COX20 JSRP1 GLCCI1 HHIPL1 EGLN1 WBP11 H2AC4 PPM1H FHIP1B ARFRP1 YPEL3 CD7 FANCB UBL7 LARP6 SH3RF3 NECTIN3 TICAM2 PIN4 TTC38 PPP2R5E
AIFM1 FAM131A GIPC2 OLFM1 PEX11A TMEM178A ACOT1 PHAF1 DDX50 RILPL2 TNFRSF19 NME8 ZNF334 TES ANTXR2 TTC7A C2orf80 CNKSR1 MEIS3 ARL4D TAF12 GLMN C11orf52 CNKSR2 MTA2
DLL4 AKR1C3 POPDC2 CDC42SE1 SYT8 DNAJB5 OTX1 MGAT3 SUSD4 OPA1 IQCF5 KCNH5 USP51 RHBDL3 LMTK2 SF3B3 LRATD2 PLCG1 ING2 UQCRQ DEF6 FDX1 RNF212 ATG4C IER5
CDKN2AIP RSL24D1 POLE SIL1 CYB561 NAIF1 PAH UBXN1 CHRM4 TRIO POLR2G NCAPH ZNF771 KIF20A RPA3 MAF1 RAPGEFL1 CSTF1 COXFA4L3 KCNT2 HOXC12 PRM3 TMEM240 RAB11FIP4 ZNF655
MAB21L4 SPTBN4 RLN3 KLRG2 GADD45G RFLNB STK35 ZSCAN5B CDC42EP3 ACAP1 FCN1 POP7 C2CD4A SLC9A9 KIAA1549L ATP1A1 CCDC39 GP6 DPP10 UNC13C KDM7A VOPP1 CSTPP1 ATP2B2 MYL4
RNASE1 HUS1B S100A14 RFX4 RBIS CRYBB1 ARFGEF1 MNMIP1 TMC2 PKMYT1 FXYD7 PGS1 NMI POFUT4 FHIT TDRD9 VPS37D PTPRN2 ATPAF2 MRPL24 TRIM29 CFAP206 HNRNPLL MYO1E CWC25
ZNF335 XRCC1 DCPS IRF5 ELOVL2 KCNQ5 ANKRD42 IRF2 ADGRV1 TIMMDC1 FAM171B SUGT1 ARL6IP5 SH2D4A KRT77 PTGES3L ICA1L PAOX CFAP90 PYCR2 PIGN S100A1 PCDHA9 MAP3K9 VIL1
DNM2 TTLL11 RC3H1 SLC25A46 TSGA10IP ZDHHC8 PTPRE TNFRSF18 KCNIP3 SACK1C KLHL10 NQO2 ST6GALNAC2 CNOT11 SYNJ1 FABP6 CDC25B TPPP SPAG5 ACVR1B INTS15 VSIG4 TMEM132D DIAPH3 MIB1
CSRNP3 LY6E CD70 RRM2B KCNB1 GNAQ ETV5 ZNRF1 BDNF KIAA0825 NOP2 KIF24 CFI PIK3C2G NRXN1 DAPK2 RHOC ANXA11 AIRIM FBXO41 RGS4 PLEKHA4 NCKAP1 SESN2 CGGBP1
KRT80 KCNH7 SEMA6B NPNT GPR87 VIPR1 UNC13B IGFN1 TEX264 CDK19 RBM46 GDF6 DOCK3 AKR1C4 DUSP3 RNFT1 MMP1 UBL4A

Low expression (697):
TCF15, ACCS, MYOM2, ERI1, NIPAL4, GLO1, ADI1, CXCL10, MEPCE, PBX1, RHBDF2, PSAPL1, FHAD1, HPSE2, ADAMTS5, SLC25A17, RPL7L1, MRPS22, AKAP8, CALR3, CTLA4, PRELID3B, TMPO, XKR8, POLR3E,
FASTKD4, GEMIN5, BBOX1, SRBD1, PCMTD1, ZXDC, ARF6, METTL26, HAS1, MAP3K19, C14orf39, NOC3L, GTF3C5, VCP, NDUFAF1, ATP5PB, SF3A1, NGDN, TMEM52, MTRF1L, LDHD, TPP2, DYNC2H1, SKAP1, AMPD3,
MYO3B, NTF4, KIF26B, SCPEP1, ZNF474, ADAMTS12, PDK4, SLC5A3, TRPC4AP, SLC6A19, FBXO17, PDGFRL, ADCY10, PLEKHF2, CAPZA1, DYRK1A, H1-8, DPH7, GSTO1, ASPM, CCDC85A, GRHL2, HGFAC, GARIN5A, RADIL,
VPS11, ZNF778, RFK, GPR37, PPCDC, SHQ1, PAX2, GTF2I, SAR1B, KDM5D, HDAC3, AIMP2, LEF1, AURKB, TXNDC5, MIA2, INTS1, ACAA2, NFU1, GABARAP, LDLR, DCAF10, RNF223, DSCAM, AMY2B,
CAPRIN1, RIOK1, NUDT1, RUFY4, DCK, DTD1, RASGRP3, ODAD2, FADS1, SYPL1, GLMP, RPL18A, C20orf96, RFXANK, CMC2, ANKS4B, ENKD1, C11orf97, RBM34, FBXL21P, PECR, RORC, IQCK, B3GALT5, MRPS5,
SEPTIN4, TAF7L, TKT, ANO4, USP54, BSG, CLDN14, TCTA, SARNP, G6PC1, RPS12, GALNT1, PREPL, ABHD3, KCNG2, TRMT11, NRROS, KCTD9, MROH6, DBX1, ALS2, ZNG1A, UGT1A4, ELMO3, BATF2,
GET1, RANBP10, IL6R, GPC4, SEMA5A, PIK3R4, CNOT6, PCBP3, AP5B1, DYNC1H1, METTL21A, GPR62, TBXAS1, ATRAID, EIF4A1, TMC4, LSM2, CES5A, FOSL1, DRAP1, LRMDA, ARTN, GKAP1, LILRB4, RTL4,
BORA, CDKN2A, LETMD1, RIMKLA, MGARP, FAM216B, SNAPC2, KIF13B, ADCY5, ZBTB48, SSR1, PRLHR, FRMD4A, RNASEH2A, JUN, KLHL24, PLEKHN1, CABLES2, TAS2R41, NRF1, AK3, TUBB4A, SLC45A2, SGPP1, VPS50,
PPIE, EARS2, TMEM128, TMEM63A, C12orf56, TMEM248, TOP3B, LRP5, IFT52, KRTCAP2, GSTM2, SUPT3H, CPSF3, MORC3, ITPK1, TTLL10, VPS51, AIF1L, SH2D1B, DISP2, BBS7, SARS1, VSIG8, VDAC1, MICU3,
KCNJ13, RTRAF, COPS5, FXR1, LSP1, SLC6A18, ISCU, RPS6KA5, CLK2, CLCA2, MDC1, KBTBD3, ABCA2, MPND, LANCL3, FASTKD2, HSD17B10, LGALS8, TMA16, PARN, TP53RK, TGFB3, FBXO44, BCKDHB, PIK3AP1,
SPAG6, TFAP2E, INPP5F, GPRC5B, VIT, FAH, ELOF1, TMEM14C, DNAJA4, CPA5, IMPA2, ZNF23, RBM5, PNPT1, TPMT, HAUS8, RCSD1, EMP1, MAPK1IP1L, RPS13, SEC24D, TPPP3, CNIH1, GTF3C6, PPIL1,
RPP21, GJB1, DENND5A, CDH4, TMLHE, SCAND1, PAFAH1B1, CCR6, ACVR2B, IDNK, SUV39H2, PLK3, CASP8AP2, SLC45A1, FAM20C, ARMC6, SOS1, ATP5PF, PPCS, GASK1A, BCCIP, PKD2L2, ADAD2, WDR55, ARHGEF12,
ERCC8, MOGAT2, EPO, TIMM29, METTL18, HMGA1, LSS, FANCE, MRPS28, MRPL41, P4HA2, ASB9, OR10A2, CAST, DNALI1, NMB, EMC9, LAG3, EXD1, QPRT, CRAT, PRKDC, METAP1D, BLTP2, IL17F,
RCBTB2, PRKCH, LSM10, ARL2, FBXL4, COTL1, PRKCSH, MBL2, USP18, CKAP2, BOP1, SPATA13, COX10, ZNF410, RRAD, TAS2R42, CCNE2, PCGF1, PLG, ZHX3, TRMT5, E4F1, MRPS23, CAB39L, APOM,
HSPA4L, CD5L, ABCG2, ABCC6, ECH1, PDZK1, TBCD, CARD9, ARHGAP22, NANOS2, SSPOP, CCDC169-SOHLH2, ESRP1, ACHE, EHD4, TSHR, CMPK1, ALPK3, UTP6, ZC2HC1C, EMC6, ZBTB7C, CHST2, SPATA7, CLEC1B,
PPIH, TIMCC, BCS1L, RPS6, ENTPD3, SLC16A4, CNKSR3, DUS4L, HOOK3, NHS, MEIG1, ZNF219, NPC1, CDHR3, RNF224, LRRC49, ANKRD46, DGKQ, MYLK, ABHD14B, NDUFA7, LYSMD3, PLA2G6, RFTN2, KANK4,
CFAP418, MZT2A, NOBOX, MSX2, EPM2AIP1, SLC15A4, OSTC, SPDL1, NSG1, ARHGAP44, MIMS1, STAT2, AAAS, RNASE6, A4GALT, ZNF488, LYZL1, ATP6AP1, MPPE1, UBE2G2, GMPS, ACADSB, CTBP1, CDR2L, NAPB,
ZSCAN26, MOSPD1, CCDC177, NUCB1, SNX22, SLC6A9, DIS3L, FSHR, BRS3, EMG1, CXCL16, AURKAIP1, SLC38A1, USE1, TMEM25, GLS, QDPR, NACA, H1-2, NDUFAF7, FOXI1, EDDM3B, CACNG5, MOK, TGDS,
COLEC12, CNN1, HYPK, ME2, ZDHHC11, NTNG1, TMOD3, CYP2E1, VDAC3, MED8, ZC2HC1A, FAM227B, LIN9, GPRIN3, ANAPC2, TOP3A, SRGAP2, C2orf68, LRRC27, SLC1A1, JUND, FBXL13, C5orf34, MARCO, CD46,
HAPLN2, FGL1, HCN3, CKB, STKLD1, MTSS2, MED28, COL11A1, HDGF, PHLPP1, TMEM94, RASA4, MIP, CISD2, NUDT7, ANKRD55, MACIR, GPR137, PRORP, PWP1, SMS, TAS2R38, MPDU1, USP50, SSC4D,
MRPL20, EML6, CNOT1, LMO1, AHCY, EIF2B3, SLC19A1, YIF1A, PNPLA2, TMEM125, TBX6, TSPAN7, ARMC2, FAM234A, NBAS, FAM117A, GIMAP8, TNNI1, IFT70A, FAM162A, BPIFB1, SLC35A3, KCNK7, PHB1, DGKA,
TNK1, LIM2, UFL1, ME1, TXNDC9, MLF1, LRRC43, CAPN1, CDK18, ACP2, LIG1, TMEM205, RCN2, HMCES, NPBWR1, VPS16, ADGRG1, VSX2, CFAP36, SFN, ARHGDIA, EPS15L1, UBE2Q2, SLC7A5, ADAM28,
RPS4Y1, NMUR1, TMTC2, UQCRC2, SPCS2, RNF34, GGN, ARHGEF10, UTP18, CRIP3, ZKSCAN8, BPNT2, AKR1B10, SEZ6L2, TRAF5, RPL5, MAD2L1, LNPEP, EPN3, ZBTB20, PLCL1, TMEM186, ECSIT, CMTM5, FLT1,
FHDC1, POLR2B, UGT2B28, DNAH7, GINS3, AXL, PSTPIP1, POFUT2, EFHD1, CEP120, LY6G6C, DACH1, CNN3, SMARCD3, TP53BP2, FGB, RIN2, IARS2, MYOF, SLC30A9, IDH2, CDKAL1, RET, CD19, NELFE,
GNA14, DBI, TXNRD3, SLC33A1, RETREG1, SFXN2, ATP10B, NDST4, C8orf76, PKNOX1, RAB30, RAF1, PTDSS2, GPRIN2, PNPO, RHOG, NFATC1, AGR3, GFRA1, PTGR2, ZFAND5, PKP2, UNC119, UQCR10, SLC18A3,
RUFY1, CD99L2, PEX14, LY6G6D, CLVS2, IP6K2, S100B, CASKIN2, COL6A6, NDUFS3, PCYT2, LHFPL3, CXCL12, C4orf33, RTP1, NOP9, ASF1B, ITGB2, TMA7, MYG1, PID1, DDX3X, UBL5, ZNF276, OGDH,
AGPS, STK32A, BCAT2, CNTN2, UBE2C, LOC100505767, FDPS, RAB11FIP3, PDIK1L, DDX3Y, MVK, ATM, COMTD1, GCH1, LYPD8, ASCL2, FAM53A, EGLN2, EDEM1, EIF3F, FAM221A, DNAAF19, FOXF1, TEX261, HEXB,
FAHD1, SDHA, DPP6, IPO4, TMEM38B, SEMA3D, MMS19, CS, OR4M1, RPP30, DLK1, MCRIP2, EFCAB5, ELP3, TMEM147, OXLD1, OR11H6, COPB2, SCARB2, ENDOD1, MTIF2, PRR32
